# combined pituitary hormone deficiency 2

Organism: Saccharomyces cerevisiae S288C
Source: Alliance of Genome Resources disease annotations
Evidence codes: IEA electronic annotation

A combined pituitary hormone deficiency that has material basis in homozygous or compound heterozygous mutation in the PROP1 gene on chromosome 5q35.

Associated genes (1):
- YHP1 (Yhp1p): implicated via orthology, IEA based on PROP1 (Hsa)

Identifier: DOID:0061020
Synonyms: ateliotic dwarfism with hypogonadism; combined pituitary hormone deficiency type 2; CPHD2; Hanhart dwarfism; pituitary dwarfism III
Parent terms: is a autosomal recessive disease; is a combined pituitary hormone deficiency
